# negative regulation of adenosine receptor signaling pathway

Organism: Macaca mulatta
Source: Gene Ontology annotations
Aspect: biological process
Evidence codes: IBA biological aspect of ancestor; IEA electronic annotation

Any process that stops, prevents, or reduces the frequency, rate or extent of the adenosine receptor signaling pathway. The adenosine receptor pathway is the series of molecular signals generated as a consequence of an adenosine receptor binding to one of its physiological ligands.

Genes annotated directly (1):
- ADA (adenosine deaminase): involved in, IBA; IEA

Identifier: GO:0060169
Synonyms: negative regulation of adenosine receptor signalling pathway
Parent terms: is a negative regulation of G protein-coupled receptor signaling pathway; is a regulation of adenosine receptor signaling pathway
Regulates: negatively regulates G protein-coupled adenosine receptor signaling pathway
